Organism: Homo sapiens
Source: Harmonizome dataset Pathway Commons Protein-Protein Interactions
Set type: interacting protein
Association: protein-protein associations from low-throughput or high-throughput protein-protein interaction data
Measurement: association by data aggregation

Genes (253):
PPP1CB SNRNP27 CYLD TRMT61A VDAC3 BCL11B DPCD PRPF4 MBD2 PLK1 ACADM WDR5 KDM5A PRR14L NUP50 TTC1 NME2P1 CHD3 PFDN2 LIN7C PPP2R2A ARID4B RUVBL2 NAA38 GPHN
RREB1 GAPDH ZNF827 ICAM1 KDM1A PPP3CB GATAD2B KPNA6 MKI67 CCT5 SIN3A PPP2R1B HDAC1 TNRC18 ZNF217 CCT3 GATAD2A STRIP1 CHD4 STRN PDRG1 CSNK2A1 RRAS2 IKZF1 CHCHD4
TNPO3 MIER1 PRP4K DSG1 ZNF521 BSG PPP1R2 CTBP1 BRMS1L PPP1R7 ZNF592 ERBIN PPP1CC THAP11 TOX4 POLR2E SIN3B RBM42 STRN3 CDYL AIP ARID4A CSNK2B MTA3 SH3GLB2
SHOC2 SCRIB RRP1B RB1 MEPCE PFDN5 ACTB PPP1R10 HMG20B SART1 PPP2R1A ANKLE2 SLMAP PPP6R1 KIF18A DDX23 BRMS1 PPFIA1 DSC1 SSNA1 MDM2 CNOT10 UIMC1 RBBP4 CNST
GSE1 IGBP1 SPATA2 HMG20A PRPF6 PPP1R13B BBX KPNA1 HDIP1 ING1 NUBP2 PRPF3 URI1 PHF12 STRN4 PPP1R18 PPME1 EMSY MAP7D1 VBP1 BCL11A PRPF8 PFDN4 WDR82 PPP1R8
IDH2 LSM4 CCT6A PWWP2A CCT7 CDCA2 RERE PFDN1 ZMYM2 YLPM1 CDK2AP1 SNRNP40 SGO1 ZNF687 ZMYM3 LSM2 TRERF1 DNAJA2 ING2 CCT2 SUDS3 PPP2R5C RCOR3 BABAM1 IKZF2
UBC MOB4 MIER2 HDAC2 MAX TPRN PPP1R11 PHF21A USP10 ARL2 ZNF516 ANKRD52 EEF1AKMT3 NME2 GNAL CYC1 DDTL CCDC85B KDM5B TXNL4A ANKRD28 HSPA4 DNAAF10 TTF2 PHGDH
PPP2R5D TUBB4B TCP1 MGST3 ADNP RCOR1 C2CD5 TP53BP2 KPNA3 RPAP3 CNOT1 NUDC SIKE1 EHMT2 TBL1XR1 ZNF512B RIF1 FBLN1 RCOR2 USP39 ESD TUT1 ARID5B SAP30L LMTK2
TAF1 KPNA4 PPP6C MAIP1 CCDC85C KNTC1 CACYBP RBBP7 ADISSP PIH1D1 PRPF31 MBD3 N4BP2L2 MIDEAS WRAP73 B4GALT2 MAP3K3 PPP2R5E PPIH SAP130 MTA1 PPP2CB ANKRD44 BEND3 MAPK7
JUP ZFYVE9 CCT8 TIMM50 MIER3 ZBTB2 TUBA3E PPP1R9B LSM6 DNAJA1 PPP1R9A ZMYND8 ADH5 PPP1R13L SAP30 ZNF609 LSM7 CCT4 SINHCAF PPP6R2 PPP1CA ELP1 TBCD CASK MTA2
DNTTIP1 HNF4A GATAD1

Gene set: PFDN6
prefoldin subunit 6. PFDN6 is a subunit of the heteromeric prefoldin complex that chaperones nascent actin (see MIM 102560) and alpha- and beta-tubulin (see MIM 602529 and MIM 191130, respectively) chains pending their transfer to the cytosolic chaperonin containing TCP1 (MIM 186980) (CCT) complex (Hansen et al., 1999 [PubMed 10209023]).[supplied by OMIM, Jul 2010] (NCBI Entrez Gene Database, 10471)
Link: http://www.ncbi.nlm.nih.gov/gene/10471
